Thermofilum pendens Hrk 5: curated Gene Ontology annotations
Source: UniProt-GOA
Evidence codes: ISS sequence or structural similarity

deoxyribonucleoside monophosphate catabolic process (biological process, GO:0009159)
- Tpen_0017 (Putative 2'-deoxynucleoside 5'-phosphate N-hydrolase 1): involved in, ISS

5-hydroxymethyl-dUMP N-hydrolase activity (molecular function, GO:0070694)
- Tpen_0017: enables, ISS
